Organism: Homo sapiens
Source: GeneSigDB
Tissue: Lung
Study organism: Human
Platform: affy_U133Plus2
Source paper: PMID 18381434, SuppFigure2a1

Genes (13):
ABCG2, COL3A1, CRYBG1, CYB561, CYP24A1, ERC2, MCAM, PRKD3, SNAP25, SORBS2, TCF4, TENT5A, THSD7A

Signature: Lung_Vicent08_21genes
SuppFigure2a. Identity list of genes with a FDR < 0.05 overexpressed (blue) after transcriptomic analysis between highly metastatic subpopulations and controll cell lines
